dihydrolipoamide branched chain acyltransferase activity
Bos taurus, Gene Ontology annotations

Catalysis of the reaction: N(6)-[(R)-dihydrolipoyl]-L-lysyl-[protein] + 2-methylpropanoyl-CoA = N(6)-[(R)-S(8)-2-methylpropanoyldihydrolipoyl]-L-lysyl-[protein] + CoA. In addition to transferring the 2-methylpropanoyl group when acting on the oxoacid corresponding with valine, this activity also transfers the 3-methylbutanoyl and S-2-methylbutanoyl groups when acting on the oxo acids corresponding with leucine and isoleucine.

Identifier: GO:0043754
Synonyms: dihydrolipoamide branched chain transacylase activity; enzyme-dihydrolipoyllysine:2-methylpropanoyl-CoA S-(2-methylpropanoyl)transferase activity
Parent terms: is a acyltransferase activity, transferring groups other than amino-acyl groups
Aspect: molecular function
Evidence codes: IBA biological aspect of ancestor; IDA direct assay; IEA electronic annotation

Genes annotated directly (1):
- DBT (dihydrolipoamide branched chain transacylase E2): enables, IDA PMID:283398; IEA; IBA
